Organism: Homo sapiens
Source: miEAA, NPInter mature

microRNAs (3):
hsa-miR-3064-3p hsa-miR-149-3p hsa-miR-6504-3p

microRNA set: NME1-NME2
